sex chromatin
Gallus gallus, Gene Ontology annotations

Chromatin that is part of a sex chromosome.

Identifier: GO:0001739
Parent terms: is a heterochromatin; part of sex chromosome
Aspect: cellular component
Evidence codes: IEA electronic annotation

Genes annotated directly (3):
- EED (embryonic ectoderm development): located in, IEA
- PHC1 (polyhomeotic homolog 1): located in, IEA
- SUZ12 (SUZ12 polycomb repressive complex 2 subunit): located in, IEA
